Pathway: periplasmic NAD degradation
Species: Saccharomyces cerevisiae
Database: YeastCyc, ConsensusPathDB

Genes (1):
- NPY1 (NAD(+) diphosphatase)
